# RP11-708H21.4

Organism: Homo sapiens
Source: LncTarD

Negatively regulated targets (3):
- MTOR (mechanistic target of rapamycin kinase): Colorectal cancer, cell proliferation(-);cell invasion(-);apoptosis process(+); PMID 28427191
- RPS6KB1 (ribosomal protein S6 kinase B1): Colorectal cancer, cell proliferation(-);cell invasion(-);apoptosis process(+); PMID 28427191
- AKT1 (AKT serine/threonine kinase 1): Colorectal cancer, cell proliferation(-);cell invasion(-);apoptosis process(+); PMID 28427191
